ZBTB38 (zinc finger and BTB domain containing 38)
Homo sapiens, ChEA3 tissue library, osteoblast

Content: genes co-expressed with the factor in samples of this tissue

Co-expressed genes (300):
RASA2, HOXA6, PPL, RAB8B, PDE4B, MIEF2, STK4, PPP1R3B, CCN5, DPYSL2, FBXL2, POLM, TAS1R3, BNIP3L, SLC27A1, RP11-274J7.3, CCDC68, SLC16A4, PIK3C3, HOXC5, AC005189.6, CCL28, CDHR5, H6PD, ZDBF2,
LBP, RP11-571F15.2, APH1B, ACSS3, CFI, DBP, PPP1R3G, SRGAP1, ARHGEF28, GFRA1, GARNL3, HOXA5, ABCA7, ORAI3, ICAM2, EVC2, AC010240.2, ABCA13, FGGY, RYKP1, CABIN1, ITGB8, MAP3K4, KDM4C, HOXA3,
RELL1, KRT18P61, ARSD, RPS20P20, MORN1, RETREG3, EIF4B, ALKBH5, ENOSF1, PTPRS, SPATA31G1, MTND2P2, MAGI2, HNRNPA1P14, PDK1, RP11-16E23.4, RPL36AP41, GAPDHP39, BAIAP2L1, MDM2, JADE1, ATP5PBP1, KDM4B, CASP8, ZNF292,
RP11-697H9.5, RP1-168P16.3, BNIP3P42, CEP295NL, RP11-491H9.4, HERC4, SPEF2, INSR, PDE1A, RPL23AP30, VIT, POU5F1P5, NRXN2, RPL17P40, HNRNPRP1, SNX27, ZFYVE1, AMFR, YBX1P3, RP11-834C11.12, ERCC5, CERT1, DEPP1, SCN2A, DHTKD1,
FRMPD4, TRPS1, H2BC21, TCF4, MTND5P26, RP11-54P19.1, RP11-665C16.1, RC3H1, RETREG2, MRPL37P1, TNRC6B, CTD-2342N23.2, RNF213, INPP4B, AC016549.1, ADAMTS16, CHMP1B2P, ELL2, EFHC1, RPL7P49, TBX15, PRICKLE2, FBXL20, HSPE1P13, ALK,
COX6CP14, IPMK, ANKRD36B, RP11-420A21.1, CTD-2375G15.1, CHD6, ACSL5, HOXC4, PIAS2, MTND1P34, H4C8, LRP2BP, PMS2P3, RPL13P6, ACTR3C, AP004289.2, AL137164.1, CUL7, IL17RC, CTB-56J15.1, SFRP4, TCF20, PYGL, TOR1AIP2, AOX1,
CSPG4P10, NXNL2, YEATS2, IRF2BP2, SLC6A6, DIAPH2, USP30, TBCAP2, MTRNR2L3, RP11-474L11.5, SLC2A5, FBXW7, ABCA1, ELFN2, ZBTB8OSP1, SLC25A39P1, OSBPL3, POLR1HASP, H2BC6, RP11-447H19.2, CTD-2522E6.4, HOXC6, TCAF2, FGFR1, ZNF395,
H2AC6, AC006461.2, CARS2, ZNF654, RP1-261D10.1, RHOBTB3, RP11-201O14.2, HIP1R, UHRF2P1, MORF4L1P7, RPL3P6, POFUT4, SHLD2P2, RP11-108A14.2, RP11-479F13.1, H2BC4, ABCA6, MXI1, AGPAT4, ARHGEF3, RP11-157K17.5, SVIL, CYCSP2, RP11-296O14.2, GUSBP4,
CSPG4P12, RPEP1, RP11-225N10.3, ZC3H6, ZC3HAV1L, RP11-420K10.1, AC012066.1, MCCD1, OMG, EML2, RP11-174F8.1, AC005042.2, ERMAP, DHX40, ATF7IP2, RP11-506H20.2, BRD7P4, RP1-305G21.1, RP11-82O19.2, RP11-161H23.8, MYO18A, EGLN1, FAM13A, MAP1LC3P, SEMA4B,
CLK3, USH2A, PSMD10P1, AFF1, RPL36AP48, DNM1P47, RP11-44D5.1, ATP8A2P2, IKZF2, CCNG2, SEMA3C, ZNF451, PNPT1P1, RP11-52I18.1, PRDM1, PRDX2P3, RTL1, HOXC10, STK17B, RP11-5N19.3, RPL23AP32, BLID, RP11-680G24.4, ABCA9, CTB-20D2.1,
OR11A1, SRP72P2, BTBD18, TCP11L1, FMO3, CUL9, NANOGP5, AC108938.5, MLH3, PLEKHA5, LRRTM2, USP35, RP11-423E7.1, WHAMMP3, PRR29, RP3-509L4.3, RP11-482L11.1, SREBF1, MAPK13, SARDH, PDXK, TPST1, RP11-1G11.2, TSPYL1, B3GNT4,
ZMYND8, RP11-568K15.1, TRIM17, AIG1, KCNA7, RP11-454F8.2, KRT18P57, INPP5B, RBBP4P1, AL354822.1, SRMP2, LRIG2, H2AC7, GPR146, RP11-311B14.1, ZNF587P1, NOL9, SNX2P2, PRR13P1, TESPA1, SPICE1, RP11-81B10.2, ALDH6A1, SETP6, PMS2CL
